PMC7769847 F3
Homo sapiens, Enrichr library PFOCR Pathways 2023

Study: PMC7769847
Set type: genes read from a pathway figure of a published paper
Resource: https://pfocr.wikipathways.org/

Genes (11):
- CAT (catalase)
- DLX5 (distal-less homeobox 5)
- ENPP1 (ectonucleotide pyrophosphatase/phosphodiesterase 1)
- LRP5 (LDL receptor related protein 5)
- LRP6 (LDL receptor related protein 6)
- MSX2 (msh homeobox 2)
- NFIC (nuclear factor I C)
- RUNX2 (RUNX family transcription factor 2)
- SOST (sclerostin)
- UCMA (upper zone of growth plate and cartilage matrix associated)
- ZBTB16 (zinc finger and BTB domain containing 16)
